Gene set: regulation of glycoprotein biosynthetic process
Species: Homo sapiens
Database: Harmonizome dataset GO Biological Process Annotations 2025
Description: Any process that modulates the rate, frequency, or extent of the chemical reactions and pathways resulting in the formation of glycoproteins, any protein that contains covalently bound glycose (i.e. monosaccharide) residues; the glycose occurs most commonly as oligosaccharide or fairly small polysaccharide but occasionally as monosaccharide. (Gene Ontology, GO_0010559)
Link: http://amigo.geneontology.org/amigo/term/GO:0010559
Set type: biological process
Association: gene-biological process associations from curated gene annotations
Measurement: association by literature curation

Genes (12):
- NECAB2 (N-terminal EF-hand calcium binding protein 2)
- CCL21 (C-C motif chemokine ligand 21)
- NECAB1 (N-terminal EF-hand calcium binding protein 1)
- CCDC134 (coiled-coil domain containing 134)
- TM9SF2 (transmembrane 9 superfamily member 2)
- IGF1 (insulin like growth factor 1)
- NECAB3 (N-terminal EF-hand calcium binding protein 3)
- FKTN (fukutin)
- GATA1 (GATA binding protein 1)
- ABCA2 (ATP binding cassette subfamily A member 2)
- CCL19 (C-C motif chemokine ligand 19)
- ACER2 (alkaline ceramidase 2)
